# regulation of embryonic development

Organism: Sus scrofa
Source: Gene Ontology annotations
Aspect: biological process
Evidence codes: IEA electronic annotation; ISS sequence or structural similarity

Any process that modulates the frequency, rate or extent of embryonic development.

Genes annotated directly (2):
- BAG6 (BAG cochaperone 6): involved in, IEA; ISS
- RAB14 (RAB14, member RAS oncogene family): involved in, IEA; ISS

Genes annotated directly: involved in, IEA (21):
- ACTL6A (actin like 6A)
- INO80 (INO80 complex ATPase subunit)
- INO80C (INO80 complex subunit C)
- INO80D (INO80 complex subunit D)
- KAT14 (lysine acetyltransferase 14)
- LAMA1 (laminin subunit alpha 1)
- LAMA2 (laminin subunit alpha 2)
- LAMA3 (laminin subunit alpha 3)
- LAMA4 (laminin subunit alpha 4)
- LAMA5 (laminin subunit alpha 5)
- MBIP (MAP3K12 binding inhibitory protein 1)
- NFRKB (nuclear factor related to kappaB binding protein)
- NIPBL (NIPBL cohesin loading factor)
- NOCT (nocturnin)
- SOX17 (SRY-box transcription factor 17)
- TADA2A (transcriptional adaptor 2A)
- TADA3 (transcriptional adaptor 3)
- TDG (thymine DNA glycosylase)
- TFPT (TCF3 fusion partner)
- TRIP12 (thyroid hormone receptor interactor 12)
- YEATS2 (YEATS domain containing 2)

Further genes annotated to more specific terms (13):
- RBM19 (RNA binding motif protein 19)
- CRB2 (crumbs cell polarity complex component 2)
- WNT1 (Wnt family member 1)
- RACK1 (receptor for activated C kinase 1)
- SFRP2 (secreted frizzled related protein 2)
- PAFAH1B1 (platelet activating factor acetylhydrolase 1b regulatory subunit 1)
- POGLUT1 (protein O-glucosyltransferase 1)
- MSX1 (msh homeobox 1)
- OSR1 (odd-skipped related transcription factor 1)
- CFL1 (cofilin 1)
- B4GALT5 (beta-1,4-galactosyltransferase 5)
- LHX1 (LIM homeobox 1)
- WNT3A (Wnt family member 3A)

Identifier: GO:0045995
Parent terms: is a regulation of multicellular organismal development
Regulates: regulates embryo development
Child terms with annotated genes: inhibition of neuroepithelial cell differentiation (1); regulation of gastrulation (5); positive regulation of embryonic development (9); negative regulation of embryonic development (1)
